Gene list: PMC2758293__F2
Species: Homo sapiens
Database: Harmonizome dataset PFOCR Pathway Figure Associations 2024
Description: An intracellular trafficking pathway in the seminiferous epithelium regulating spermatogenesis: A biochemical and molecular perspective (Pathway Figure Optical Character Recognition, )
Study: PMC2758293
Link: https://pfocr.wikipathways.org/figures/PMC2758293__F2.html
Set type: pathway
Association: protein-pathway associations extracted from figures in published literature
Measurement: association by literature curation

Genes (9):
CDH2, CRB3, CTNNB1, FER, GSK3B, ILK, PALS1, PATJ, SRC
